Organism: Schizosaccharomyces pombe
Source: Gene Ontology annotations
Aspect: molecular function
Evidence codes: IEA electronic annotation; ISO sequence orthology

Genes annotated directly (1):
- meu17 (glucan-alpha-1,4-glucosidase): enables, IEA; ISO

GO term: glucan 1,4-alpha-glucosidase activity
Catalysis of the hydrolysis of terminal (1->4)-linked alpha-D-glucose residues successively from non-reducing ends of the chains with release of beta-D-glucose.
Identifier: GO:0004339
Synonyms: glucoamylase activity
Parent terms: is a alpha-glucosidase activity
